# Sperm_flagellum

Organism: Homo sapiens
Source: Enrichr library Jensen TISSUES
Set type: genes or proteins expressed in a tissue or cell type
Resource: http://tissues.jensenlab.org/

Genes (13):
AQP11, CBLL2, DNMBP, ENO4, FLACC1, HCG24, HIPK1, KIF27, NSUN4, PASK, PPP1R16A, SH3BP4, TEKT5
